Term: progressive myoclonus epilepsy 1A
Species: Homo sapiens
Database: DISEASES (Jensen lab), knowledge channel; confidence from 1 to 5
Description: An Unverricht-Lundborg syndrome that has material basis in homozygous or compound heterozygous in the CSTB gene on chromosome 21q22.3.
Identifier: DOID:0111452
Synonyms: EPM1A
Parent terms: is a autosomal recessive disease; is a Unverricht-Lundborg syndrome

Genes annotated directly (1):
- CSTB (cystatin B): confidence 5, MedlinePlus
